MP_DECREASED_MEAN_PLATELET_VOLUME
Mus musculus, MSigDB 2026.2.Mm, Mammalian Phenotype Ontology

reduced average content of platelet cells over normal

Exact source: MP:0008935

Members (60):
- Stk26 (serine/threonine kinase 26)
- Il18rap (interleukin 18 receptor accessory protein)
- Add1 (adducin 1)
- Plcz1 (phospholipase C, zeta 1)
- Btbd3 (BTB domain containing 3)
- Ireb2 (iron responsive element binding protein 2)
- Fbxo25 (F-box protein 25)
- Tmem240 (transmembrane protein 240)
- Tmem62 (transmembrane protein 62)
- Prkab2 (protein kinase, AMP-activated, beta 2 non-catalytic subunit)
- Sdr9c7 (4short chain dehydrogenase/reductase family 9C, member 7)
- Syncrip (synaptotagmin binding, cytoplasmic RNA interacting protein)
- Prkaa2 (protein kinase, AMP-activated, alpha 2 catalytic subunit)
- Polr3d (polymerase (RNA) III (DNA directed) polypeptide D)
- Lratd2 (LRAT domain containing 2)
- Tardbp (TAR DNA binding protein)
- Ckb (creatine kinase, brain)
- Sdc4 (syndecan 4)
- Gtf2ird1 (general transcription factor II I repeat domain-containing 1)
- Clcn1 (chloride channel, voltage-sensitive 1)
- Aopep (aminopeptidase O)
- Erln (endoregulin)
- Cul9 (cullin 9)
- Tox2 (TOX high mobility group box family member 2)
- Chd2 (chromodomain helicase DNA binding protein 2)
- Cyp27a1 (cytochrome P450, family 27, subfamily a, polypeptide 1)
- Cul4a (cullin 4A)
- Uchl4 (ubiquitin carboxyl-terminal esterase L4)
- Trdmt1 (tRNA aspartic acid methyltransferase 1)
- Marchf6 (membrane associated ring-CH-type finger 6)
- Duoxa2 (dual oxidase maturation factor 2)
- Trim9 (tripartite motif-containing 9)
- Usp16 (ubiquitin specific peptidase 16)
- Fbxo36 (F-box protein 36)
- Pink1 (PTEN induced putative kinase 1)
- Atp6v1d (ATPase, H+ transporting, lysosomal V1 subunit D)
- Tcf25 (transcription factor 25 (basic helix-loop-helix))
- Rnf4 (ring finger protein 4)
- Atf2 (activating transcription factor 2)
- Dbn1 (drebrin 1)
- Selenok (selenoprotein K)
- Uqcrq (ubiquinol-cytochrome c reductase, complex III subunit VII)
- Klhl5 (kelch-like 5)
- Cbx6 (chromobox 6)
- Alox5 (arachidonate 5-lipoxygenase)
- Jmjd6 (jumonji domain containing 6)
- Ppp3cc (protein phosphatase 3, catalytic subunit, gamma isoform)
- Rasgrp3 (RAS, guanyl releasing protein 3)
- Jak1 (Janus kinase 1)
- Scn4a (sodium channel, voltage-gated, type IV, alpha)
- Ethe1 (ethylmalonic encephalopathy 1)
- Rest (RE1-silencing transcription factor)
- Atp2a2 (ATPase, Ca++ transporting, cardiac muscle, slow twitch 2)
- Tut4 (terminal uridylyl transferase 4)
- Micu1 (mitochondrial calcium uptake 1)
- Rgs9 (regulator of G-protein signaling 9)
- Abcc2 (ATP-binding cassette, sub-family C member 2)
- Trabd2b (TraB domain containing 2B)
- Gsk3a (glycogen synthase kinase 3 alpha)
- Kcnj10 (potassium inwardly-rectifying channel, subfamily J, member 10)
